# S phase

Organism: Danio rerio
Source: ZFIN single-gene phenotypes, by affected structure or process
Aspect: biological process

The cell cycle phase, following G1, during which DNA synthesis takes place.

Genes whose perturbation gives this phenotype (4):
- adss2l (adenylosuccinate synthase 2, like): (increased duration) AB + MO1-adssl ZDB-PUB-090706-19
- id2a (inhibitor of DNA binding 2a): (delayed) WT + MO1-id2a ZDB-PUB-101018-26
- tbl3 (transducin beta like 3): (increased duration) WT + MO1-tbl3 ZDB-PUB-120605-3; (increased duration) WT + MO2-tbl3 ZDB-PUB-120605-3
- ticrr (TopBP1-interacting, checkpoint, and replication regulator): (increased occurrence) ticrr<hi1573Tg/hi1573Tg> ZDB-PUB-100119-22

Further genes annotated to more specific terms (6):
cdc6 chaf1b fbl lmna pes1 rrp7a

Identifier: GO:0051320
Synonyms: S-phase
Parent terms: is a cell cycle phase; part of interphase
Child terms with annotated genes: mitotic S phase (6)
